FAP7
Saccharomyces cerevisiae, YeastEnrichr library PPI Hubs BioGRID 2018

Set type: interaction partners of the named gene

Genes (53):
TEF1 MKK1 PUF3 PRK1 BMH2 KSP1 PEX6 ULP1 VMA4 RPS12 CCR4 SAP1 RPL5 TIF4631 RPL11A RPS22A DIM1 LDOC1 RPL12A KAP123 ULP2 KAP104 ASC1 RLP7 RPS18A
MCK1 KIN28 RPL26A RPS0A RPS19A RPL23A MAPK7 PSE1 RPP0 YEF3 RPS14A RPL6A YCK1 SAM1 DHH1 BEND7 RPL14A TIF1 RPS7A RPS14B MSN5 KRR1 HYP2 SBP1 RPS24A
RPS16A TSA1 OLA1
